Organism: Mus musculus
Source: miEAA, GO Annotations indirect mature

microRNAs (10):
- mmu-miR-467f
- mmu-miR-669c-3p
- mmu-miR-503-3p
- mmu-miR-144-3p
- mmu-miR-466q
- mmu-miR-7212-3p
- mmu-miR-8118
- mmu-miR-672-3p
- mmu-miR-16-1-3p
- mmu-miR-466f-3p

microRNA set: gap junction channel activity involved in bundle of His cell-Purkinje myocyte electrical coupling (GO:0086078)
